precursors
Homo sapiens, Harmonizome dataset GeneRIF Biological Term Annotations

Set type: biological term
Association: gene-biological term associations from literature-supported statements describing functions of genes
Measurement: association by literature curation

Genes (221):
ACE, ADIPOQ, ADRB1, AGO2, AKT1, ALDH1A1, ANOS1, APP, ARFGEF2, ATF7, ATG16L1, ATM, B3GALT5, BACE2, BCL2, BDNF, BIRC5, BMP4, BMPER, BMPR1A, BRAF, BTG2, CA9, CASP3, CBFB,
CCL4, CCR3, CCR6, CD163, CD28, CD34, CDH1, CEBPB, CLDN1, CLTC, CRH, CSF1, CSF1R, CSF2, CTNNB1, CX3CL1, CX3CR1, CXCL12, CXCL8, CXCR4, CYP4F11, CYP4F12, CYP4F2, CYP4F3, DAG1,
DCSTAMP, DCX, DEFA1, DISP3, DLL1, EGF, EIF4E, EIF4ENIF1, ELANE, EMD, EPOR, ERAP1, ESR1, ETV6, F2, F8, FGF10, FGF2, FGFR1, FGFR2, FGFR3, FLG2, FLT3, FOS, FOXP3,
FTH1, FZD3, GAST, GATA1, GATA3, GDE1, GDNF, GFI1, GLE1, GNAS, GRPR, HAND1, HIF1A, HMGCR, HMOX1, HMOX2, HOXA9, HOXB5, HP, HRH4, IAPP, ICAM1, ID2, IFNG, IGF1,
IGF2, IHH, IL10, IL15, IL17A, IL1B, IL3, IL32, IL4, IL6, IL7, INSR, IRF1, ITLN1, JUN, KDR, KHSRP, KIT, KITLG, KLC1, KMT2A, KRAS, LCK, LEP, LIN28A,
LIPC, LMNA, LMO2, LY9, MAPKAP1, MAPT, MDM2, MECP2, MEGF10, MFGE8, MIR122, MIR145, MIR150, MITF, MME, MMP7, MUC5AC, MYC, NBAT1, NBN, NCAM1, NES, NFATC1, NFKB2, NOS3,
NOTCH1, NOTCH3, NRG1, NRP1, NRTN, NT5E, NTRK3, OPRD1, PARP1, PAX2, PCBP2, PCSK1, PECAM1, PLCB2, PLG, PLSCR1, PMEL, POU4F2, PPARG, PRDM16, PRL, PRNP, PSCA, PTGDR, PTGS2,
QDPR, RANBP9, RARB, RB1, RLN1, ROR1, RORC, RUNX1, RUNX1T1, SEC23B, SEMA4D, SERPINE1, SHH, SKP2, SOX10, SOX2, SPI1, SPIB, SPON1, SQSTM1, SRGN, SSB, STAT3, STAT5A, TAF12,
TFRC, TGFB1, TLR3, TLR7, TMPRSS13, TNF, TNFRSF10A, TNFRSF11A, TNFRSF13B, TNFRSF13C, TNFRSF17, TNFSF11, TOP1, TP53, TRD, TREM2, TRPM2, UGDH, VAV1, WNT11, WNT3A
